Organism: Mus musculus
Source: miEAA, GO Annotations indirect mature

microRNAs (22):
mmu-let-7b-5p, mmu-miR-106a-5p, mmu-miR-122-5p, mmu-miR-15a-5p, mmu-miR-17-5p, mmu-miR-181a-5p, mmu-miR-1b-5p, mmu-miR-20a-5p, mmu-miR-26a-5p, mmu-miR-27a-3p, mmu-miR-29b-3p, mmu-miR-324-3p, mmu-miR-370-3p, mmu-miR-466b-3p, mmu-miR-466c-3p, mmu-miR-466m-3p, mmu-miR-466o-3p, mmu-miR-466p-3p, mmu-miR-503-5p, mmu-miR-5098, mmu-miR-7b-5p, mmu-miR-93-5p

microRNA set: BMP receptor activity (GO:0098821)
